# NCN (HMDB01132)

Organism: Homo sapiens
Source: Enrichr library HMDB Metabolites
Set type: enzymes and proteins linked to a metabolite
Resource: http://www.hmdb.ca/downloads

Genes (15):
- NT5C1A (5'-nucleotidase, cytosolic IA)
- NMNAT1 (nicotinamide nucleotide adenylyltransferase 1)
- NMRK1 (nicotinamide riboside kinase 1)
- NT5C1B (5'-nucleotidase, cytosolic IB)
- NMNAT3 (nicotinamide nucleotide adenylyltransferase 3)
- NT5C (5', 3'-nucleotidase, cytosolic)
- NUDT12 (nudix hydrolase 12)
- NMRK2 (nicotinamide riboside kinase 2)
- ENPP3 (ectonucleotide pyrophosphatase/phosphodiesterase 3)
- NMNAT2 (nicotinamide nucleotide adenylyltransferase 2)
- NT5M (5',3'-nucleotidase, mitochondrial)
- ENPP1 (ectonucleotide pyrophosphatase/phosphodiesterase 1)
- NT5C3A (5'-nucleotidase, cytosolic IIIA)
- QPRT (quinolinate phosphoribosyltransferase)
- NT5C2 (5'-nucleotidase, cytosolic II)
